geraniol
Homo sapiens, Harmonizome dataset CTD Gene-Chemical Interactions

A monoterpenoid consisting of two prenyl units linked head-to-tail and functionalised with a hydroxy group at its tail end. (Chemical Entities of Biological Interest Ontology, CHEBI_17447)

Link: http://ctdbase.org/detail.go?type=chem&acc=C007836
Set type: chemical
Association: gene-chemical associations by manual literature curation
Measurement: association by literature curation

Genes (15):
ACHE, BAX, BCL2, CASP3, CASP8, CASP9, CAT, CYC1, CYP2B6, ESR1, ESR2, HAVCR1, PCNA, TP53, TRPV1
